Gene set: AGFG2
Species: Homo sapiens
Database: Harmonizome dataset Pathway Commons Protein-Protein Interactions
Description: ArfGAP with FG repeats 2. This gene is a member of the HIV-1 Rev binding protein (HRB) family and encodes a protein with one Arf-GAP zinc finger domain, several phe-gly (FG) motifs, and four asn-pro-phe (NPF) motifs. This protein interacts with Eps15 homology (EH) domains and plays a role in the Rev export pathway, which mediates the nucleocytoplasmic transfer of proteins and RNAs. Alternatively spliced transcript variants have been described, but their biological validity has not been determined. [provided by RefSeq, Feb 2013] (NCBI Entrez Gene Database, 3268)
Link: http://www.ncbi.nlm.nih.gov/gene/3268
Set type: interacting protein
Association: protein-protein associations from low-throughput or high-throughput protein-protein interaction data
Measurement: association by data aggregation

Genes (4):
- ITSN1 (intersectin 1)
- APP (amyloid beta precursor protein)
- EPS15L1 (epidermal growth factor receptor pathway substrate 15 like 1)
- EPS15 (epidermal growth factor receptor pathway substrate 15)
